Organism: Homo sapiens
Source: Harmonizome dataset Pathway Commons Protein-Protein Interactions
Set type: interacting protein
Association: protein-protein associations from low-throughput or high-throughput protein-protein interaction data
Measurement: association by data aggregation

Genes (25):
- AR (androgen receptor)
- DCP1A (decapping mRNA 1A)
- DCP2 (decapping mRNA 2)
- DDX6 (DEAD-box helicase 6)
- ESR1 (estrogen receptor 1)
- ESR2 (estrogen receptor 2)
- ESRRA (estrogen related receptor alpha)
- ESRRG (estrogen related receptor gamma)
- GLOD4 (glyoxalase domain containing 4)
- HNF4A (hepatocyte nuclear factor 4 alpha)
- HNF4G (hepatocyte nuclear factor 4 gamma)
- NR5A1 (nuclear receptor subfamily 5 group A member 1)
- NR5A2 (nuclear receptor subfamily 5 group A member 2)
- RARA (retinoic acid receptor alpha)
- RARG (retinoic acid receptor gamma)
- RORA (RAR related orphan receptor A)
- RORB (RAR related orphan receptor B)
- RXRA (retinoid X receptor alpha)
- SF1 (splicing factor 1)
- SPAG9 (sperm associated antigen 9)
- UBC (ubiquitin C)
- UPF1 (UPF1 RNA helicase and ATPase)
- XRCC6 (X-ray repair cross complementing 6)
- ZBTB16 (zinc finger and BTB domain containing 16)
- ZBTB48 (zinc finger and BTB domain containing 48)

Gene list: PNRC2
proline-rich nuclear receptor coactivator 2.  (NCBI Entrez Gene Database, 55629)
Link: http://www.ncbi.nlm.nih.gov/gene/55629
